Disease: degenerative myopia
Species: Drosophila melanogaster
Database: Alliance of Genome Resources disease annotations
Description: Excessive axial myopia associated with complications (especially posterior staphyloma and CHOROIDAL NEOVASCULARIZATION) that can lead to BLINDNESS.
Identifier: DOID:11829
Synonyms: degenerative myopias; Pathological Myopia; Pathological Myopias; progressive high (degenerative) myopia; progressive high myopia; Progressive Myopia
Parent terms: is a myopia; is a eye degenerative disease
Evidence codes: IEA electronic annotation

Associated genes (1):
- mgl (Megalin): implicated via orthology, IEA based on Lrp2 (Mmu)
